Organism: Rattus norvegicus
Source: Gene Ontology annotations
Aspect: biological process
Evidence codes: IBA biological aspect of ancestor; IDA direct assay; IEA electronic annotation; IMP mutant phenotype; ISO sequence orthology

Genes annotated directly (13):
- Coro1a (coronin 1A): acts upstream of or within, ISO
- Kidins220 (kinase D-interacting substrate 220): involved in, IDA PMID:17724123; IBA
- Rapgef2 (Rap guanine nucleotide exchange factor 2): involved in, IDA PMID:17724123
- Ngf: acts upstream of or within, ISO | involved in, IBA
- Cd2ap (CD2-associated protein): acts upstream of or within, ISO
- Shoc2 (SHOC2 leucine-rich repeat scaffold protein): involved in, IMP PMID:25514808; IBA
- Magi2 (membrane associated guanylate kinase, WW and PDZ domain containing 2): involved in, IDA PMID:17724123
- Ntf3 (neurotrophin 3): involved in, IBA
- Rapgef1 (Rap guanine nucleotide exchange factor 1): involved in, ISO
- Bdnf (brain-derived neurotrophic factor): involved in, IBA
- Ntrk1 (neurotrophic receptor tyrosine kinase 1): acts upstream of or within, ISO | involved in, IDA PMID:17724123; IBA; IEA; ISO
- Ntf4 (neurotrophin 4): involved in, IBA
- Rap1a (RAP1A, member of RAS oncogene family): involved in, IDA PMID:17724123

GO term: nerve growth factor signaling pathway
The series of molecular signals initiated by nerve growth factor (NGF) binding to its receptor on the surface of a target cell, and ending with the regulation of a downstream cellular process, e.g. transcription.
Identifier: GO:0038180
Synonyms: nerve growth factor signalling pathway; NGF signaling pathway
Parent terms: is a neurotrophin signaling pathway; part of cellular response to nerve growth factor stimulus
